Organism: Homo sapiens
Source: miEAA, NPInter precursor

microRNAs (3):
- hsa-mir-222
- hsa-mir-6807
- hsa-mir-216b

microRNA set: CASC3
